Gene list: cd59
Organism: Homo sapiens
Source: Harmonizome dataset GeneRIF Biological Term Annotations
Set type: biological term
Association: gene-biological term associations from literature-supported statements describing functions of genes
Measurement: association by literature curation
CD59 molecule, complement regulatory protein. This gene encodes a cell surface glycoprotein that regulates complement-mediated cell lysis, and it is involved in lymphocyte signal transduction. This protein is a potent inhibitor of the complement membrane attack complex, whereby it binds complement C8 and/or C9 during the assembly of this complex, thereby inhibiting the incorporation of multiple copies of C9 into the complex, which is necessary for osmolytic pore formation. This protein also plays a role in signal transduction pathways in the activation of T cells. Mutations in this gene cause CD59 deficiency, a disease resulting in hemolytic anemia and thrombosis, and which causes cerebral infarction. Multiple alternatively spliced transcript variants, which encode the same protein, have been identified for this gene. [provided by RefSeq, Jul 2008] (NCBI Entrez Gene Database, 966)

Genes (31):
NCR3, CD58, C9, CD59, TP53, CD47, EP300, C4B, EHD1, MPL, NCR1, CD55, KLF2, MCOLN2, LAMTOR5, LCK, HBA1, CR1, CREB1, NFKB1, CD46, LAT, MAPK1, CAV1, SIRPA,
CALR, C5, CREBBP, FAS, MAPK3, EPOR
